Organism: Homo sapiens
Source: ChEA3 tissue library, upper GI
Content: genes co-expressed with the factor in samples of this tissue

Co-expressed genes (300):
CD70 RP11-255B23.1 RP11-40B20.1 B3GLCT BEND5 EFCAB13 AC140076.1 RP11-15E18.5 NOX3 LATS1 RP11-314A20.1 CAMK2G ZNF124 C5orf22 RPL34P18 NSG2 EEF1GP2 CTD-2312P21.1 H3P4 HLA-DPB2 PCDHB19P RP11-318A15.7 RPS15AP10 AC008759.1 TFEC
AC019097.7 RP11-101O6.2 RNASE1 RP11-548K12.2 TNF AC009133.22 L3MBTL3 FPR1 BMF FZD2 ADGRG5 SETP12 TMEM268 GPAA1P2 WDFY4 NEDD4L CD300LB LRRC70 CTC-563A5.4 ZNF174 CCR5 KLF12 SCB-64M4.1 RPL13P2 SIGLEC7
TNNI1 RP11-686D22.7 FOLR2 MRPS36P1 VMO1 SUPT7L DPH3 RP11-157G21.2 GPR183 PLD4 HPGDS CCDC38 DCAF5 HHEX LTC4S FCGR1A TMEM101 NCF4 WDR88 SLC9A7P1 H3C13 LYVE1 SLC5A10 BCL7A EAF2
RP3-522P13.1 HAAO CD36 CTD-3214H19.4 PCDHGA5 IL4I1 CMTM3 RCSD1 RP11-368M16.6 HSPA8P14 RP5-828K20.1 RP11-204K16.1 RIMS2 RNASE6 GPR171 ZKSCAN4 RP11-120B7.1 VSIG4 LRP1B KCNN2 NDUFAF8 AATF RP11-632K20.2 HMGB1P5 MS4A4A
ABCA5 MS4A7 CSF1R LAIR1 RP11-668G10.2 FMNL1 RNF144B SRGAP2C RGS10 P2RY14 CTD-2290C23.2 RP11-1223D19.1 CXCR4 DCAF7 RGS1 EIF2B4 IER5L SAMD14 DNM1L TYROBP ADGRG2 TBPL2 CPLX4 NISCH HMGN1P3
PDIK1L MISFA C1QC KLHDC7B CD33 TZMP1 RP11-366M4.2 ARHGAP25 DOK2 SCN4B INTS4 BMS1P22 DPEP2 MS4A6A RPL7AP28 C5orf63 BAG3 MTCYBP12 HFM1 RANP4 RP11-433A19.2 RP11-297L17.6 MED22 BARX1 IL10RA
NPIPB7 RP11-96L14.7 CFHR1 FRMD8P1 ASCL2 SPCS2 KHDRBS1 RP11-264F23.1 MAPK12 BHLHE41 SLC5A3 CFAP53P1 CLPX RP11-312A15.3 ARL6IP1P2 MYOZ3 SHOC1 ATP8B4 IL15RA INIP DPH6 MYO1H RP11-442P12.2 EVI2B FCER1G
RP11-715L17.1 RP5-1092L12.2 CD86 RP11-324F21.1 CTD-2021A8.3 SMARCE1 AC087650.1 EIF4EP5 LARP1BP1 CTC-325H20.7 RP11-874G11.1 RP11-269G24.8 UHRF2 RP11-149F8.3 AIF1 SYT12 CEP97 CYP2T3P VWA2 CTD-2262B20.1 PRIM2 PDCD2 ABHD10 CCDC152 RP11-463D19.2
OLFM3 ADAP2 BMS1P13 RP11-299J3.6 SLC25A34 CEBPZ CCR1 PRORP H3C1 RPL7P32 RPL7P38 CCNT2 GK RP11-925D8.1 GDF6 H2BC26 TUBA8 SEC63 FAM135B TNFRSF11A RP11-313M3.1 ZNF80 NCF1B CYS1 RRN3P2
TERB2 FAM50A C1QB GPX1 SLC46A3 PAQR7 C1QA GPR34 UPRT DCUN1D2 SEPTIN7P9 TLR1 SRA1 CALHM6 RP11-548K12.1 CLEC18A AGAP4 EXOC3L4 ATF5 HP1BP3 GNPTG RP11-271K11.5 RP11-21G15.1 ST3GAL1 ADAM3A
IBSP TPM3P6 SLC22A11 PMS2P3 STX11 MKRN2OS RPS6KB2 ZNF442 SEC22B RP11-497H16.7 KIF17 RP11-364B6.2 MATN1 ELOVL5 F13A1 CYRIA ALDH1L1 C3AR1 PTMAP4 CREBL2 SSPOP DEDD OVGP1 SLC52A3 SIGLEC14
ANXA2R RP11-506B6.7 PYGM AC093642.5 PIAS2 CHMP1B BIN1 SERHL2 TREM2 SLC16A12 AC007906.1 ZNF383 C6orf52 PLEK LAMC3 HCST CYTH4 ZNF608 DISC1 ARL16 ZNF683 EPHB6 HLA-DMA FRMD4B UQCC6

Transcription factor: ZNF790 (zinc finger protein 790)
